# sphingolipid catabolic process

Organism: Sus scrofa
Source: Gene Ontology annotations
Aspect: biological process
Evidence codes: IBA biological aspect of ancestor; IEA electronic annotation

The chemical reactions and pathways resulting in the breakdown of sphingolipids, any of a class of lipids containing the long-chain amine diol sphingosine or a closely related base (a sphingoid).

Genes annotated directly (5):
- ASAH1 (N-acylsphingosine amidohydrolase 1): involved in, IEA
- GALC (galactosylceramidase): involved in, IEA
- SGPL1 (sphingosine-1-phosphate lyase 1): involved in, IBA; IEA
- SMPD2 (sphingomyelin phosphodiesterase 2): involved in, IBA
- VPS54 (VPS54 subunit of GARP complex): involved in, IEA

Further genes annotated to more specific terms (20):
ACER1, ACER2, ASAH2, GBA1, GBA2, GBA3, GLA, GLB1, GM2A, HEXA, HEXB, NEU1, NEU2, NEU3, NEU4, SMPD1, SMPD3, SMPD5, SMPDL3A, SMPDL3B

Identifier: GO:0030149
Synonyms: sphingolipid breakdown; sphingolipid catabolism; sphingolipid degradation
Parent terms: is a sphingolipid metabolic process; is a lipid catabolic process
Child terms with annotated genes: sphingomyelin catabolic process (7); glycosphingolipid catabolic process (13); ceramide catabolic process (16)
